GO term: negative regulation of telomere maintenance via recombination
Species: Canis lupus familiaris
Database: Gene Ontology annotations
Description: Any process that stops, prevents, or reduces the frequency, rate or extent of a recombinational process involved in the maintenance of proper telomeric length.
Identifier: GO:0032208
Synonyms: down regulation of telomere maintenance via recombination; down-regulation of telomere maintenance via recombination; downregulation of telomere maintenance via recombination
Parent terms: is a negative regulation of telomere maintenance; is a regulation of telomere maintenance via recombination; is a negative regulation of mitotic recombination; is a negative regulation of DNA recombination at telomere
Regulates: negatively regulates telomere maintenance via recombination
Aspect: biological process
Evidence codes: IBA biological aspect of ancestor; IEA electronic annotation

Genes annotated directly (1):
- TERF2 (telomeric repeat binding factor 2): involved in, IBA; IEA
